# GO0004843 ubiquitin specific protease activity

Organism: Mus musculus
Source: miEAA, miRWalk GO mature

microRNAs (20):
mmu-miR-34b-5p, mmu-miR-17-5p, mmu-miR-324-3p, mmu-miR-190a-5p, mmu-miR-340-5p, mmu-miR-9-5p, mmu-miR-375-3p, mmu-let-7b-5p, mmu-miR-136-5p, mmu-miR-124-3p, mmu-miR-15a-5p, mmu-miR-181a-5p, mmu-miR-425-5p, mmu-miR-301b-3p, mmu-miR-26a-5p, mmu-miR-7b-5p, mmu-miR-149-5p, mmu-miR-19b-3p, mmu-miR-297a-5p, mmu-miR-541-5p
